GO term: positive regulation of protein localization to ciliary membrane
Species: Bos taurus
Database: Gene Ontology annotations
Description: Any process that activates or increases the frequency, rate or extent of protein localization to ciliary membrane.
Identifier: GO:1903569
Synonyms: positive regulation of protein localisation in ciliary membrane; positive regulation of protein localisation to ciliary membrane; positive regulation of protein localization in ciliary membrane; up regulation of protein localisation in ciliary membrane; up regulation of protein localisation to ciliary membrane; up regulation of protein localization in ciliary membrane
Parent terms: is a positive regulation of protein localization to cilium; is a regulation of protein localization to ciliary membrane; is a positive regulation of protein localization to cell periphery; is a positive regulation of protein localization to membrane
Regulates: positively regulates protein localization to ciliary membrane
Aspect: biological process
Evidence codes: IBA biological aspect of ancestor; IEA electronic annotation

Genes annotated directly (1):
- EFCAB7 (EF-hand calcium binding domain 7): involved in, IBA; IEA
